Organism: Homo sapiens
Source: ChEA3 tissue library, skin
Content: genes co-expressed with the factor in samples of this tissue

Co-expressed genes (300):
MPHOSPH10, RP3-481F12.1, RP11-587P21.1, RP11-221H10.1, RP11-384B12.2, RP11-526K21.2, CASP9, WNK4, RPL7P41, RP11-686D22.7, RP13-685P2.8, AGBL3, CTD-2033A16.2, AC007040.11, HMGN2P34, CCDC200, RP11-395L14.17, POMGNT2, RP11-74D7.1, FTLP6, VWA8P1, RP11-552E4.3, MTND4LP1, RPL39P38, CRYZP1,
CYB5R5, RP11-123K3.4, NDUFB4P1, KCNJ14, MSS51, COX11P1, AC005086.1, TEN1-CDK3, STK3, EIF5A2, RP5-1158E12.2, PELO, CNN3P1, ZNF567, FYTTD1, FANCD2OS, AL049794.1, MTCYBP4, SRIP2, OR10AA1P, PIGC, CHRNA10, XRRA1, AC019181.3, RPL9P3,
POLE3, MYNN, AL691477.1, RPL39P40, SERF1A, NR2F2, MTIF3, CYP7A1, TMEM62, FANCF, UBE2W, ZNF433, SLC35B1, TMCO4, GTF2IP11, CSTF1, RP13-580B18.1, S100A5, CTD-3105H18.18, NFYB, GINS3, AC090154.1, ZNF559-ZNF177, RP11-756G12.1, C18orf54,
CLPS, NANP, TTK, CCDC149, NECTIN4-AS1, AC131263.1, CSNK1G3, SSX3, RP11-959I15.1, CYB5AP4, WI2-89927D4.1, CTB-159G17.3, SNRNP27, GTPBP4, SATB2, P2RX3, SMIM10L1, RBM48, MRPL50, AL353898.1, ARL2BPP3, MICU3, APOC4, RP11-58A11.2, AC069542.1,
TRIM32, KCTD6, AL354828.2, NIP7, RRP12, RP11-270M14.1, AAMDC, PPP2R2A, ZNF583, NKX6-2, TMEM145, ZNF157, RP11-291O7.1, NAP1L6P, TERB1, AC133551.1, BUB3, AC004953.1, GATA2, TP53TG3F, ZNF7, C17orf107, LRRCC1, ARHGAP42P5, CTD-2583A14.11,
TMA16P2, E2F6P1, ZNF611, MRPS9, AC006335.11, TRPC5, TMBIM4, RINT1, IL10, LARP4B, ZNF569, HMGB1P8, MTO1, TAF1L, MIA2, IGHVII-20-3, SRMP2, AHI1, RP11-3K24.3, AC098614.2, CYCSP32, TDG, PNRC2P1, TMEM200A, XXBAC-BCX105G6.12,
RP11-1007J8.1, CCDC77, C1GALT1P1, MTND2P9, MTCO1P25, LRP5L, TBXA2R, RNF2, THAP10, AC004824.1, AC004824.2, BNIP3P28, C2orf66, RP5-1198O20.5, AL772307.1, AC005086.2, DDX56, RP11-260N14.1, PCDHGA8, KRCC1, RP11-449H3.3, OFCC1, PTGES3L, RP11-347C12.3, CTB-52I2.3,
RP1-217P22.2, RP1-258N20.3, MTF2, RP11-15B24.3, NEXN, SMIM8, RP1-130L23.1, TCEAL9, AC007347.1, OSBPL9P1, CTC-281F24.3, SCRN3, AC008759.1, RBM25, IGHVII-30-43, GIMAP2, RP11-640N20.9, DUXA, HSCB, C2orf15, OR10V3P, RP11-457D20.2, ACADL, SLC26A8, WDR59,
SAR1B, OSTCP8, RPSAP20, RP1-6P5.2, RP11-29O6.2, MAP6D1, VPS26AP1, PAFAH2, DSTNP2, RASL10B, MIOX, PRR19, ZSWIM7, RP11-23E10.4, UTP11, SUB1P1, SPRYD7, PPIAP26, C1QTNF2, PKD1L1, LRRC34, FAF2, CIMAP2, POP1, ZNF180,
DIRAS2, CTD-2206G10.2, TYW2, CPT1C, FAM76A, CTSW, DNAJC19P6, TMEM105, GTF2IP9, CABP4, ATP6V0D2, AC074019.2, RP11-809N8.5, ARGFXP2, DNAJC25-GNG10, MRPL47, ARL11, COX7CP1, CCS, MAGOH3P, PGAM1P7, TASL, AC009967.3, AC093826.1, RP11-77H9.1,
AC092628.3, AC023491.2, TRBJ2-2, UACA, MRPS17P1, RP11-805L22.2, HMGB1P3, ADGRD2, RP11-44D5.1, CCDC150, CTB-1144G6.5, CTB-187L3.1, ELOCP33, ANKRD62, PREB, VEGFC, RP11-411B10.4, BEND7, EFCAB7, RNF212, RP11-291L22.9, SLC25A34, SRFBP1, AKR1D1, USP9YP3,
LTO1, PCDHGA1, RP11-58E21.1, RP11-480I12.9, NPIPB15, PCGF6, SULT2A1, WNT9B, CLEC14A, PABPC1L2A, AC073551.1, TRBJ2-1, TARM1, RP11-644F5.10, MARK3P3, CTD-2651B20.2, BDP1, SPDL1, THOC2, HMGB1P5, CEP76, NACC2, IMMP1L, SCLT1, WSB2

Transcription factor: YY2 (YY2 transcription factor)
